negative regulation of dendritic cell chemotaxis
Mus musculus, Gene Ontology annotations

Any process that stops, prevents or reduces the frequency, rate or extent of dendritic cell chemotaxis.

Identifier: GO:2000509
Parent terms: is a negative regulation of leukocyte chemotaxis; is a negative regulation of mononuclear cell migration; is a regulation of dendritic cell chemotaxis
Regulates: negatively regulates dendritic cell chemotaxis
Aspect: biological process
Evidence codes: IMP mutant phenotype

Genes annotated directly (1):
- Slamf8 (SLAM family member 8): acts upstream of or within, IMP PMID:25799045
